# mRNA methyltransferase activity

Organism: Homo sapiens
Source: Harmonizome dataset GO Molecular Function Annotations 2025
Set type: molecular function
Association: gene-molecular function associations from curated gene annotations
Measurement: association by literature curation

Catalysis of the transfer of a methyl group from S-adenosyl-L-methionine to a nucleoside residue in an mRNA molecule. (Gene Ontology, GO_0008174)

Genes (14):
CMTR1, CMTR2, METTL1, METTL14, METTL16, METTL3, METTL8, NSUN2, NSUN4, PCIF1, RNMT, TMT1A, TRMT61A, TRMT61B

Link: http://amigo.geneontology.org/amigo/term/GO:0008174
